Transcription factor: SMAD1 (SMAD family member 1)
Species: Homo sapiens
Database: ChEA3 tissue library, endocrine glands
Content: genes co-expressed with the factor in samples of this tissue

Co-expressed genes (300):
NT5C1B, ZBTB45P1, RP11-307N16.6, AC068279.3, HCAR2, ANG, XXBAC-BPG181B23.6, HCAR3, FAM90A2P, WI2-1896O14.1, KRTAP5-2, AC213203.1, AKTIP, REP15, FIGNL2, ZBTB45P2, PDE4DIP, MIPEPP3, RP11-903H12.5, RP11-50E11.2, ANO5, RP11-204M4.2, TSSK1B, KIAA0040, VXN,
MICE, ZCCHC18, RP11-456N14.6, AC027682.1, RP11-1223D19.1, RP11-119D9.4, AC093724.2, RP11-73B2.6, MRPS31P4, NEURL4, RPS21P4, OR2C3, PARG, ALX3, GLUD1P3, ZNF512, AC092835.2, RNASE4, AC010547.9, CREB1, FBP2, ULK4P1, TRIOBP, MARK1, DES,
GREP1, RPS3AP34, ALG1L2, STAC3, RP11-23J9.7, RP11-266K4.1, RP11-141C7.5, PRB3, RP3-465N24.5, ACSM5P1, BMS1, GRIP2, AC007875.2, CNTN4, SCAMP1, PTCHD3P1, SUGT1P3, RP11-322E11.6, ENPP7P4, BBOF1, CTD-2547E10.6, R3HDM2, FAM236A, MYH1, PINK1,
PCBP2, OR6E1P, CCPG1, TTC36, RP11-77K12.5, SVIL2P, RPSAP41, LA16C-306E5.2, TMC3, RP11-262H14.11, RP11-23J9.6, RP11-369J21.13, RP11-495P10.10, CFAP99, RP11-303G3.6, DEFB109A, DEFB109D, ZNF705A, MYLK4, RP5-905H7.10, ZNRF2P2, CH17-472G23.1, KCNJ13, RP11-382B18.5, PARP4P3,
AC108938.5, TP53TG3, DDN, ENPP7P3, LILRA3, BP-2171C21.2, RP11-403I13.4, ZNF705EP, RP11-402G3.5, PGBD4P3, ANKRD62P1, KIZ, RNY4P13, PGAM2, PPP1R2B, CLDN34, CXorf51B, ENPP7P1, RP11-322N21.2, RP5-937E21.8, MYOT, RP1-172N19.1, KRT5, RP11-84A14.6, BMS1P3,
SMURF2P1, RP11-27I1.4, ADAM7, MCHR2, XX-FW81066F1.2, PFN1P6, CCDC179, NBPF5P, CATSPERZ, CAPN3, SLC25A24P1, MRPL35P3, PRM2, RP11-392E22.5, DEFB109B, MT1X, RP11-141C7.2, RP11-794P6.2, GS1-259H13.13, CTD-2313N18.7, RP11-250H24.2, GUCY2C, ADGRG3, RP11-343C2.7, PPP1R2,
CALML3, AC090958.5, COCH, STRIP1, C16orf82, TDH, CDR1, IQCH, C1QTNF9B, HSFY2, BMS1P21, GFOD3P, AC096579.13, RIOX1, SYNM, RP11-249L12.1, RP11-402G3.3, XXBAC-BPG32J3.20, SLC30A5, NKAPP1, RP11-403F21.4, TRBV27, UGT2B17, RPL23AP1, ADIPOQ,
RP11-206L10.8, SAA2-SAA4, PPP1R2P1, CTD-2285G11.1, RP11-508N22.9, MAL2, RP11-702H23.2, RP11-113D6.10, H3-4, TRGV2, ANTXRLP1, TRGV3, MMP12, CTD-2666L21.1, TUBA3C, CDIPTOSP, PDXDC1, TPTE2P5, POLDIP2, TEX21P, RP11-96L14.8, MGAM2, HCG27, MIPEP, SORD2P,
RP11-553K23.2, OR10R2, KRT18P34, PRSS51, RNF2P1, ACOT6, FGF7, ST7, TUBA3D, CYP4F25P, CDRT15, AL450992.6, RNASE11, OFD1P6Y, ZBTB32, RP11-611O2.3, BMS1P7, LBX1, OR10R3P, RP11-55J15.2, ANTXRL, IFNG, IFITM4P, RP11-104H15.12, SPINK7,
NBPF4, MRLN, INHCAP, OPLAH, PPP1R2P2, RP11-403P17.5, AC098826.5, ANKRD18DP, RP11-123K3.4, SPOPL, TRPC5OS, PRM1, LIAT1, RP11-551L14.8, OS9, KCNJ10, DEFB131A, CD99P1, RP11-506K19.1, BMS1P4, PFN1P3, CALM1, RP11-407P15.1, RP11-885B4.2, CMTM2,
CHSY3, LDC1P, RP11-815J4.6, AC131097.4, RP11-248C1.3, RP4-777O23.3, SPEM1, FGF10, ADAM5, RP11-690I21.3, CLEC12B, AC009120.3, MED28P7, MGAM, PLGLB2, LY6L, RNASE2, BRD3OS, ZFP90, TEX12, CFAP47, CTD-2134P3.2, IDI2, RP11-451G4.2, RP11-213G2.1,
AC018804.6, RP11-236F9.2, ACTN3, PFN1P10, FXYD6-FXYD2, RP11-113C12.4, UNC119B, GPN1, FKBP4, ABHD16A, GLUD1P2, SUGT1, TAS2R1, KLRA1P, MT1DP, AC005779.2, RP11-368M16.7, PFN1P4, SYNJ2BP, ACMSD, CST13P, TMED11P, HMGB1P35, MEI4, ULK4P2
